# regulation of collagen fibril organization

Organism: Homo sapiens
Source: Gene Ontology annotations
Aspect: biological process
Evidence codes: IDA direct assay; IEA electronic annotation; ISS sequence or structural similarity

Any process that modulates the frequency, rate or extent of collagen fibril organization.

Genes annotated directly (2):
- AEBP1 (AE binding protein 1): involved in, IDA PMID:29606302
- EFEMP2 (EGF-like fibulin extracellular matrix protein 2): involved in, ISS; IEA

Further genes annotated to more specific terms (6):
EMILIN1, CHADL, COLGALT1, TNXB, MIR29B1, RB1

Identifier: GO:1904026
Synonyms: regulation of collagen fibril organisation; regulation of fibrillar collagen organization
Parent terms: is a regulation of extracellular matrix organization
Regulates: regulates collagen fibril organization
Child terms with annotated genes: negative regulation of collagen fibril organization (3); positive regulation of collagen fibril organization (4)
